limb epidermis development
Danio rerio, Gene Ontology annotations

The process whose specific outcome is the progression of the epidermis of the limb over time, from its formation to the mature structure. The limb epidermis is the outer epithelial layer of the limb, it is a complex stratified squamous epithelium.

Identifier: GO:0060887
Parent terms: is a skin epidermis development; part of limb development
Aspect: biological process
Evidence codes: IMP mutant phenotype

Genes annotated directly (1):
- llgl1 (LLGL scribble cell polarity complex component 1): acts upstream of or within, IMP PMID:32843528
